# Finger flexor weakness

Organism: Homo sapiens
Source: Human Phenotype Ontology gene annotations

Reduced ability to flex (bend) the fingers. This can manifest as incomplete closure of the hand due to weakness in finger flexion.

Genes with this phenotype in their diseases (2):
- DYSF (dysferlin): Distal myopathy with anterior tibial onset (ORPHA:178400, very rare)
- FLNC (filamin C): FLNC-related handgrip and calf weakness-distal myopathy (ORPHA:63273, frequent)

Identifier: HP:0031177
Parent terms: is a Hand muscle weakness
